Relations of Homo sapiens TXNL4B in curated interaction databases, through Pathway Commons

TXNL4B interacts with AHNAK2 (BioGRID) [PMID 33961781]; AIPL1 (IntAct/BioGRID) [PMID 32296183]; ALKBH4 (IntAct/BioGRID) [PMID 32296183]; ATF1 (BioGRID) [PMID 25192599]; BHLHE40 (IntAct/BioGRID) [PMID 25416956]; BRD3 (BioGRID) [PMID 30554943]; BRD4 (BioGRID) [PMID 30554943]; CENATAC (IntAct/BioGRID) [PMID 26186194, 28514442, 32296183, 33961781]; ELAVL1 (BioGRID) [PMID 19322201]; EMC4 (BioGRID) [PMID 33961781]; FCGRT (BioGRID) [PMID 33961781]; FUS (BioGRID) [PMID 25192599]; HNF4A (BIND) [PMID 14988562]; HNRNPL (BioGRID) [PMID 28611215]; MEOX1 (IntAct/BioGRID) [PMID 32296183]; MEOX2 (BioGRID) [PMID 32296183]; NMB (BioGRID) [PMID 33961781]; NOB1 (BioGRID) [PMID 21048991]; PICK1 (IntAct/BioGRID) [PMID 32296183]; PLEKHF2 (IntAct/BioGRID) [PMID 25416956]; PNMA5 (IntAct/BioGRID) [PMID 25416956]; PRPF3 (BioGRID) [PMID 33961781]; PRPF6 (BioGRID/HPRD) [PMID 15161931]; REL (IntAct/BioGRID) [PMID 25416956]; RIOK2 (BioGRID) [PMID 21048991].
TXNL4B interacts with RPS3 (BioGRID) [PMID 21048991]; SF1 (IntAct/BioGRID) [PMID 32296183]; SNRPE (BioGRID) [PMID 33961781]; SPG21 (IntAct/BioGRID) [PMID 32296183]; SUMF1 (BioGRID) [PMID 35831314]; TCF4 (IntAct/BioGRID) [PMID 25416956, 31515488]; VWA5A (BioGRID) [PMID 33961781]; XPO1 (BioGRID) [PMID 21048991]; ZBTB2 (BioGRID) [PMID 33961781]; ZMYM4 (BioGRID) [PMID 33961781]; ZNF219 (BioGRID) [PMID 33961781].